Organism: Caenorhabditis elegans
Source: WormBase anatomy annotations

Genes expressed here (8):
- cnd-1 (Neurogenic differentiation factor 1): WBPaper00040986; WBPaper00031983
- egl-18 (Putative transcription factor egl-18): WBPaper00004833
- elt-6 (Transcription factor elt-6): WBPaper00040986; WBPaper00004833
- hcp-3 (Histone H3-like centromeric protein hcp-3): uncertain, WBPaper00005281
- hlh-2 (Helix-loop-helix protein hlh-2): WBPaper00002826
- nhr-2 (Nuclear hormone receptor family member nhr-2): uncertain, WBPaper00002779
- pes-1 (Forkhead box protein pes-1): WBPaper00001926
- pha-4 (Defective pharyngeal development protein 4): WBPaper00040986; WBPaper00031983

Genes expressed here: WBPaper00040986 (21):
- alr-1 (Homeobox ARX homolog alr-1)
- attf-4 (AT hook-containing protein attf-4)
- C25D7.10 (TPT domain-containing protein)
- cdc-5L (Cell division cycle 5-like protein)
- ceh-21 (Homeobox protein ceh-21)
- ceh-41 (Homeobox domain-containing protein)
- ceh-6 (Homeobox protein ceh-6)
- dhhc-10 (Palmitoyltransferase)
- die-1 (C2H2-type domain-containing protein)
- dsl-1 (Delta-like protein dsl-1)
- egl-27 (Egg-laying defective protein 27;GATA-type domain-containing protein)
- eor-1 (C2H2-type domain-containing protein;Zinc finger protein)
- F21D5.9 (C2H2-type domain-containing protein)
- fkh-4 (Forkhead box protein fkh-4)
- lin-26 (Transcription factor lin-26)
- madf-10 (MADF domain-containing protein)
- R144.3 (C2H2-type domain-containing protein)
- saeg-2 (Suppressor of activated egl-4 protein 2)
- sup-37 (C2H2-type domain-containing protein)
- swsn-7 (ARID domain-containing protein;SWI/SNF chromatin remodeling complex subunit swsn-7)
- T22C8.3 (C2H2-type domain-containing protein)

Structure: ABalpapaa
embryonic cell
Identifier: WBbt:0006386
Parent terms: is a embryonic cell
